# positive regulation of cellular component biogenesis (GO:0044089)

Organism: Drosophila melanogaster
Source: FlyEnrichr library GO Biological Process 2018
Set type: genes annotated to a Gene Ontology biological process

Genes (23):
didum, Cals, spz, Bap60, Lasp, Lam, Nedd4, Stat92E, Pak3, pgc, mle, Top3beta, CG1674, nclb, mTor, Lar, hep, Su(var)3-7, Atf-2, Rheb, hop, cal1, loh
